Organism: Homo sapiens
Source: Harmonizome dataset PFOCR Pathway Figure Associations 2024
Set type: pathway
Association: protein-pathway associations extracted from figures in published literature
Measurement: association by literature curation

Genes (16):
- BAD (BCL2 associated agonist of cell death)
- DEPTOR (DEP domain containing MTOR interacting protein)
- RHEB (Ras homolog, mTORC1 binding)
- TSC2 (TSC complex subunit 2)
- PTEN (phosphatase and tensin homolog)
- PDK1 (pyruvate dehydrogenase kinase 1)
- ATG13 (autophagy related 13)
- RHO (rhodopsin)
- CCND1 (cyclin D1)
- ULK1 (unc-51 like autophagy activating kinase 1)
- MTOR (mechanistic target of rapamycin kinase)
- TSC1 (TSC complex subunit 1)
- RICTOR (RPTOR independent companion of MTOR complex 2)
- SESN3 (sestrin 3)
- EIF4E (eukaryotic translation initiation factor 4E)
- MLST8 (MTOR associated protein MLST8)

Gene list: PMC10297376__F2
PI3K-Akt-mTOR and Associated Signaling Pathways as Molecular Drivers of Immune-Mediated Inflammatory Skin Diseases: Update on Therapeutic Strategy Using Natural and Synthetic Compounds (Pathway Figure Optical Character Recognition, )
Study: PMC10297376
Link: https://pfocr.wikipathways.org/figures/PMC10297376__F2.html
